Disease: primary autosomal recessive microcephaly 2 with or without cortical malformations
Species: Rattus norvegicus
Database: Rat Genome Database disease ontology annotations
Description: A primary autosomal recessive microcephaly that has material basis in homozygous or compound heterozygous mutation in the WDR62 gene on chromosome 19q13.
Identifier: DOID:0070293
Synonyms: MCPH2; primary autosomal recessive microcephaly 2; primary microcephaly 2 with or without cortical malformations; primary microcephaly type 2
Parent terms: is a autosomal recessive primary microcephaly
Evidence codes: ISO sequence orthology; ISS sequence or structural similarity

Genes annotated directly (1):
- Wdr62 (WD repeat domain 62): ISO from CTD; ISO from OMIM; ISO from ClinVar PMID:10573015; 4 more
